Organism: Bos taurus
Source: Gene Ontology annotations
Aspect: biological process
Evidence codes: IBA biological aspect of ancestor

Genes annotated directly (1):
- CD99 (CD99 molecule): involved in, IBA

Further genes annotated to more specific terms (2):
- ITGAL (integrin subunit alpha L)
- F11R (F11 receptor)

GO term: T cell extravasation
The migration of a T cell from the blood vessels into the surrounding tissue.
Identifier: GO:0072683
Synonyms: T lymphocyte extravasation; T-cell extravasation; T-lymphocyte extravasation
Parent terms: is a cellular extravasation; is a T cell migration
Child terms with annotated genes: memory T cell extravasation (2)
